Organism: Homo sapiens
Source: Probes & Drugs

Targets (11):
- DACB: inhibitor; drug target
- DACC: inhibitor; drug target
- ESR1 (estrogen receptor 1): biochemical pActivity 4.8
- DACA: inhibitor; drug target
- ABCC2 (ATP binding cassette subfamily C member 2): cellular pActivity 4.25
- MRCB: inhibitor; drug target
- MRCA: inhibitor; drug target
- PDE4A (phosphodiesterase 4A): biochemical pActivity 5.79
- FTSI: inhibitor; drug target
- PTGS1 (prostaglandin-endoperoxide synthase 1): biochemical pActivity 4.85
- MRDA: inhibitor; drug target

Compound: ERTAPENEM
